FAK
Homo sapiens, Harmonizome dataset Kinase Library Tyrosine Kinome Atlas

Set type: kinase
Association: substrate-kinase associations from high-thorughput and low-thoroughput phosphoproteomics data
Measurement: protein expression by mass spectrometry

Genes (100):
THEMIS2, RNF2, DPF2, LRBA, ABCC2, HBS1L, SHE, POMGNT1, YEATS2, LCP2, ZNF598, POLR1A, PDCD5, RABL6, CEP43, MCEMP1, ARID4B, DYNC1LI2, PLD1, LST1, MLEC, ARAP3, PARD6B, ARHGAP35, SH2D1B,
MCC, F5, PELP1, ALOX5, FAM107B, RAC1, CAPN1, SH3BP2, IPO8, PRKACB, PTPRE, SPRY4, PTPRA, PSMB4, ZNF326, N4BP3, ARHGEF40, PLXDC2, SON, TWF2, ARG1, LSM14B, RBM8A, NAALADL2, HNRNPLL,
KCNN1, SLC4A1, SF3A3, VSTM4, NDUFB7, HTATSF1, TWF1, GPATCH11, VWA5A, STEAP1, SHROOM1, PDS5B, RAD17, DYNC1LI1, DOK2, GAB3, SHD, ARHGAP30, EPC2, TRIM9, RCN2, SYNCRIP, DYNLT1, PDZK1IP1, PTPN7,
SPART, DGAT1, SPTLC2, UBR4, GUCY1B1, CLNS1A, PRNP, HYAL2, ZSCAN25, HYPK, LAX1, PIK3C2B, PHF14, CFAP97, FHOD1, PRAM1, DOCK1, ARHGAP5, IKZF3, CENPE, PPBP, CHD1, CCT7, KCTD12, CDK5RAP2
